Disease: Echolalia
Species: Homo sapiens
Database: DisGeNET, all sources
UMLS: C0013528
Class: Mental or Behavioral Dysfunction

Score 0.1 to 0.3 (38):
ACTB, ACTG1, COL1A1, COL1A2, COX7B, FGFR1, GRN, HCCS, HDC, KRAS, MAPT, PLEC, PPP3CA, PSEN1, SMARCA2, TCF4, UBE2A, VCP, SQSTM1, HERC2, ADAMTS2, ATP6AP2, SLC25A13, RAI1, PUF60,
CHMP2B, TREM2, NDUFB11, TMEM106B, SLC35C1, EHMT1, SLITRK1, HGSNAT, AMER1, CKAP2L, NAGS, FLCN, C9orf72

Score below 0.1, mostly text-mined (1):
ITGB3
